# prenatal lethality

Organism: Rattus norvegicus
Source: Rat Genome Database, Mammalian Phenotype annotations

death anytime between fertilization and birth (Mus: approximately E18.5)

Genes whose perturbation gives this phenotype (2):
- Ednrb (endothelin receptor type B): PMID:31170185
- Flcn (folliculin): PMID:14769940

Further genes annotated to more specific terms (5):
Depdc5, Fh, Isca1, Tsc2, Zbtb16

Identifier: MP:0002080
Synonyms: antenatal lethality; survival: prenatal lethality
Parent terms: is a preweaning lethality
Child terms with annotated genes: prenatal lethality, complete penetrance (1); prenatal lethality, incomplete penetrance (1); prenatal lethality prior to heart atrial septation (6)
